Coronavirus Infections
Homo sapiens, Enrichr library DisGeNET

Set type: genes associated with a disease
Resource: https://www.disgenet.org

Genes (11):
- ACE2 (angiotensin converting enzyme 2)
- XPC (XPC complex subunit, DNA damage recognition and repair factor)
- MASP2 (MBL associated serine protease 2)
- CCL2 (C-C motif chemokine ligand 2)
- MX1 (MX dynamin like GTPase 1)
- MBL3P (mannose-binding lectin family member 3, pseudogene)
- MBL2 (mannose binding lectin 2)
- ACE (angiotensin I converting enzyme)
- SEC23IP (SEC23 interacting protein)
- MCL1 (MCL1 apoptosis regulator, BCL2 family member)
- SARS1 (seryl-tRNA synthetase 1)
